protein aggregate center assembly
Aspergillus nidulans FGSC A4, Gene Ontology annotations

The reversible aggregation of misfolded proteins and chaperones, formed to shield thermosensitive proteins from degradation until conditions allow disaggregation and refolding.

Identifier: GO:0140454
Synonyms: protein aggregate center formation; protein aggregate centre assembly
Parent terms: is a cellular component assembly
Aspect: biological process
Evidence codes: IEA electronic annotation

Genes annotated directly (1):
- ANIA_02731 (type I HSP40 co-chaperone YDJ1): involved in, IEA
